Organism: Mus musculus
Source: Mouse Genome Informatics, Mammalian Phenotype annotations of single-gene genotypes

Genes whose perturbation gives this phenotype (10):
- Rab29 (RAB29, member RAS oncogene family): Rab29<tm1b(EUCOMM)Wtsi>/Rab29<tm1b(EUCOMM)Wtsi> PMID:32375042
- Neu1 (neuraminidase 1): Neu1<tm1Adz>/Neu1<tm1Adz> PMID:12023988
- Ap3b1 (adaptor-related protein complex 3, beta 1 subunit): Ap3b1<pe>/Ap3b1<pe> PMID:10381507
- Lgmn (legumain): Lgmn<tm1Ihn>/Lgmn<tm1Ihn> PMID:12775715
- Clcn7 (chloride channel, voltage-sensitive 7): Clcn7<tm2Tjj>/Clcn7<tm2Tjj> PMID:19661288
- Acp2 (acid phosphatase 2, lysosomal): Acp2<tm1Psa>/Acp2<tm1Psa> PMID:9228031
- Rab8a (RAB8A, member RAS oncogene family): Rab8a<tm1.2Aha>/Rab8a<tm1.2Aha> PMID:17597763; Rab8a<tm1Aha>/Rab8a<tm1Aha> PMID:17597763
- Gusb (glucuronidase, beta): Gusb<tm1Sly>/Gusb<tm1Sly> PMID:12403825
- Lyst (lysosomal trafficking regulator): Lyst<bg>/Lyst<bg> PMID:408
- Lrrk2 (leucine-rich repeat kinase 2): Lrrk2<tm1.1Cai>/Lrrk2<tm1.1Cai> PMID:32375042

Phenotype: accumulation of giant lysosomes in kidney/renal tubule cells
buildup of contents in lysosomes in cells of the kidney tubules
Identifier: MP:0005060
Parent terms: is a abnormal renal tubule morphology; is a abnormal lysosome morphology
